thymus hypoplasia
Mus musculus (genes given as human orthologs), Harmonizome dataset MPO Gene-Phenotype Associations

Underdevelopment of the thymus. (Human Phenotype Ontology, HP_0000778)

Link: http://www.informatics.jax.org/searches/Phat.cgi?id=MP:0001823
Set type: phenotype
Association: gene-phenotype associations from phenotyping studies of knockout mice
Measurement: association by various assays depending on phenotype

Genes (120):
ABL1, ADAMTS6, AFF1, ALDH1A2, AP2B1, ARHGAP1, ARID5B, ATMIN, BAD, BAG3, BAG4, BCL11A, BCL11B, CACNA2D2, CACYBP, CARM1, CBFB, CBL, CBX4, CCND3, CD247, CD3E, CD3G, CDK6, CHD7,
COL10A1, CRIP3, CTSD, CUX1, CYCS, CYS1, DCK, DNASE2, E2F4, EDNRA, ELAVL1, ESR1, ETS1, EWSR1, FBLN1, FES, FOXN1, FOXP3, GFI1, HAX1, HELLS, HOXA1, IKZF1, IL2RB, IL2RG,
IL6ST, IL7, IL7R, JAK3, JARID2, JMJD6, KAT6A, KDELR1, KMT2E, LAT, LBR, LCK, LCP2, LRP2, MDM2, MSI2, NBN, NCAPH2, NCKAP1L, NDST1, NFAT5, NHEJ1, NLK, PCLAF, PFDN1,
PIK3CG, PIKFYVE, PKNOX1, PLXND1, PNP, PPP3CB, PRKCH, PRKDC, PTCRA, PTPRC, RAG1, RAG2, RASSF2, RELB, RHOH, RORC, RPL22, RUNX1, SERPINI2, SGPL1, SLC46A2, SMAD3, SMAD7, SP4, STUB1,
TBX1, TCF12, TCF3, TCF7, TNF, TNFSF11, TP53BP1, TRAT1, VAV1, VEGFA, WAS, WIPF1, XRCC4, XRCC5, XRCC6, ZAP70, ZBTB1, ZEB1, ZFP36, ZMPSTE24
